GO term: diphosphoinositol pentakisphosphate kinase activity
Species: Macaca mulatta
Database: Gene Ontology annotations
Description: Catalysis of the reaction: ATP + diphospho-1D-myo-inositol-pentakisphosphate = ADP + bis(diphospho)-1D-myo-inositol-tetrakisphosphate. The isomeric configurations of the diphospho-1D-myo-inositol-pentakisphosphate (PP-IP5) and bis(diphospho)-1D-myo-inositol-tetrakisphosphate (bis-PP-IP4) are unknown.
Identifier: GO:0000829
Synonyms: inositol heptakisphosphate kinase activity; PP-IP5 kinase activity
Parent terms: is a phosphotransferase activity, phosphate group as acceptor; is a inositol phosphate kinase activity
Child terms with annotated genes: 5-diphosphoinositol pentakisphosphate 1-kinase activity (2)
Aspect: molecular function
Evidence codes: IEA electronic annotation

Genes annotated directly: enables, IEA (5):
- IP6K1 (inositol hexakisphosphate kinase 1)
- IP6K2 (inositol hexakisphosphate kinase 2)
- IP6K3 (inositol hexakisphosphate kinase 3)
- PPIP5K1 (diphosphoinositol pentakisphosphate kinase 1)
- PPIP5K2 (diphosphoinositol pentakisphosphate kinase 2)
